Transcription factor: FOSB (FosB proto-oncogene, AP-1 transcription factor subunit)
Species: Homo sapiens
Database: ChEA3 tissue library, ovary
Content: genes co-expressed with the factor in samples of this tissue

Co-expressed genes (300):
NR4A1, FOS, C3orf36, NPTX2, SLCO2A1, SFRP5, EGR1, UGP2, JUN, HPCAL4, SEMA3A, EGR2, EGR3, PLP1, TNFSF11, NR5A2, TCAF1, KLHL4, RP11-217F16.1, PTGS2, FDX1, ZFAND5, ARHGAP20, SLC46A3, FKBP5,
PORCN, NREP, TMEM200A, ZFP36, SRPX, GARIN4, PXYLP1, CITED1, TECRL, AQP2, DHCR24, TAB3, HSPB3, NPY2R, DPYSL3, APPL2, DIRAS3, SLC47A1, SORBS2, PRKAR2B, TMEM229A, GASK1B, RTL9, LL0XNC01-37G1.2, ATP1A1,
RUNX2, ZEB2, WI2-1896O14.1, KIF13B, NT5C1A, IL6ST, RDX, HSD11B1, CD99, KLF6, MCL1, RP11-364B14.3, GLDN, SPHKAP, NOBOX, TMEM229B, RP1-229K20.5, HSD3B2, ENTPD6, SLC6A6, FNDC4, WIPF3, CTB-50E14.5, MFSD6, AADAC,
ACAN, EGR4, ECE1, ST3GAL4, CSDC2, CPM, PRKCH, STAR, GPC1, DCAF12L2, FHOD3, ZNF275, CST2, NECAB2, RP11-1113L8.2, MAP3K5, FLVCR2, ALDH3A2, RPL17P46, GREB1, MBOAT4, FLRT2, RAPGEF4, RGL1, PLA2G4A,
RP11-815D16.1, PPP1R15B, LINGO2, FOXO1, C1orf141, ZNF189, ADORA2BP1, RP5-1055C14.6, RAB20, TGM4, LRAT, GPC6, ADAMTS9, TMX4, ACSL4, ELK1, PWWP3B, PLEKHH1, GATA6, SMARCA1, HS2ST1, CTB-16J4.1, ELOVL5, RPL21P133, C11orf96,
PRKX, CUL4B, UBE2FP1, AC110754.3, AMOTL1, LCN9, ME2, AREG, THBS4, CMAS, NUDT16, SUN2, PCSK6, ITPR1, BNIP3L, ACSS1, CYP51A1P2, SYN1, OCRL, AC013461.1, GSTA4, CHST7, HSD3BP1, HIF1A, PTPRN,
TOX2, CSGALNACT1, HSPG2, MGARP, SRPX2, CCDC69, TMEM150C, JUNB, MTCO1P39, DUSP6, WASF1, MORF4L2, PRRG1, RAB11FIP3, DCAF8L2, ELAPOR2, SDK1, RP11-809N8.5, PPP1R15A, GAPDHP74, BMP3, PEG3, FGFBP2, ARL5AP3, DUSP1,
SCARB1, SPOCD1, GATA4, SMIM3, JCAD, PER1, TFE3, RHOU, TRPC3, GREB1L, ACE2, AOC3, LDLR, ARHGAP6, AMMECR1, MTMR2, LRRC8A, RP11-12D5.2, PCNX1, SAMHD1, CHST3, ALAD, TNFAIP3, MERTK, KL,
PTGES, PARM1, ADPRH, KLF4, SGK1, CCDC184, NDFIP1, PRKCA, TCAF1P1, GRB14, INHA, PTPRH, NFIL3, LHCGR, TCAF2P1, SMC6, ANKRD22, GRAMD1B, BTG2, WDR44, HSD3BP2, RHOB, MRO, PSD3, CCBE1,
NSG1, NPR3, CCKBR, SIMC1, FGF12, LRRC8C, CITED2, HDC, TET3, UNC5C, C1QTNF1, FUT4, MDFIC, PKP2, CYP11A1, PHF10, CELA2B, FHIP1B, ARHGEF6, FOSL2, MYO1B, ADAMTS1, RP11-498D10.8, TMEM37, BICD1P1,
GPAT3, ARL6IP1, SMIM14, TIMP1, USP13, CRYBG1, TMEM164, SEMA6A, SEPTIN6, SERINC3, CTIF, ACSM3, ARHGAP42, C2CD2, BBS12, WNK3, MRAP, RP11-446H18.1, TSPYL4, LPL, MRTFA, CTC-459F4.8, RBP1, SLC4A3, VCF1,
ARMCX3, STOM, CRISPLD2, MEIS3P2, CYP2AB1P, GRIN2C, NCOA1, ACSS3, ESYT2, PTCD2P2, LACC1, SETDB2, UBA1, CCNL1, MAN1A1, RNF14, RP11-9M16.3, RHBDD2, NTS, SOCS3, IRAK3, HMGCR, RP11-3B12.4, KCTD8, CDC14B
